# positive regulation of innate immune response

Organism: Homo sapiens
Source: Harmonizome dataset GO Biological Process Annotations 2015
Set type: biological process

Any process that activates or increases the frequency, rate or extent of the innate immune response, the organism's first line of defense against infection. (Gene Ontology, GO_0045089)

Genes (186):
CDK1 STAT5A POLR3G RPS27A ITGAM SH2D1A TNIP3 RFTN1 TLR10 UBE2D2 CTSL TLR5 MEF2A UBE2N IFNB1 RIGI TLR6 MAP2K1 MAPK9 MED1 MARCO FADD PIK3AP1 MAPKAPK3 MAPK7
PGLYRP3 CTSS MAP2K2 COLEC12 ZBP1 RPS6KA5 HCK IKBKB IFNK CGAS FOS CLEC7A UBB TLR2 NECTIN2 LAMP1 MAPK3 MAP3K7 TLR9 TRAF3 PGLYRP1 IFI16 MAPK11 MAPKAPK2 BTK
MAP2K4 TLR1 PGLYRP4 TICAM1 STING1 PVR OTULIN UBA52 TIRAP ADAM8 PIK3C3 HSP90B1 NFKBIA UNC93B1 BIRC2 MAP2K7 IL12A TNFAIP3 ATF2 CARD9 NFKB1 DUSP6 PYCARD CNPY3 CREB1
IL12B LY96 DUSP3 PLSCR1 COCH TAB3 TLR7 POLR3F TXK TRIL PRKCE NOD1 PELI2 DUSP4 UBE2D3 POLR3C MAP2K3 RPS6KA3 MEF2C TRIM5 IRAK2 CYLD FCN1 ITGB2 S100A14
IRF3 TAB1 HPX TRAF6 IRAK4 PGLYRP2 TNIP1 CHUK MYD88 LBP NOD2 MMP2 LSM14A DMBT1 CRTAM CD14 SARM1 CD1D BCL10 RIPK3 IRF7 MAPK8 NCR3 ATF1 IRAK3
ELK1 SIN3A IRAK1 LGMN DUSP7 TLR4 IFIH1 MAPK1 NFKB2 ITCH LAG3 POLR3D STAT5B IKBKE REG3G RIPK2 UBC PIK3R4 CD226 TANK TAB2 CADM1 TNIP2 MAVS TLR3
CCL5 FFAR2 CTSK TLR8 WNT5A NFKBIB RPS6KA1 JUN HSPD1 RIPK1 SH2D1B NLRC5 RPS19 MAP2K6 RELA CTSB MAP3K1 NLRC4 PELI1 CASP8 UBE2D1 HLA-E IKBKG CD36 CD86
TBK1 MAPK10 PPP2R5D MAPK14 POLR3B EREG BIRC3 RPS6KA2 IL21 AIM2 AP1G1

Link: http://amigo.geneontology.org/amigo/term/GO:0045089
